Organism: Homo sapiens
Source: ChEA3 tissue library, lymphatic
Content: genes co-expressed with the factor in samples of this tissue

Co-expressed genes (300):
CXCL2, RIPPLY2, PDLIM3, EGR1, DOK5, CFD, MFAP4, SELP, PRELP, FMOD, SORBS1, CCDC3, CPXM2, ATP1A2, THBD, LHFPL6, PLN, NEXN, FILIP1L, ANGPTL1, TUBAL3, OSR2, MYOCD, RP11-481H12.1, OGN,
HMGCLL1, CRYAB, GLT8D2, MYOC, ECM2, DCAF12L2, APOLD1, OMD, CNN1, ID4, ACKR3, CASQ2, OXGR1, RASL12, HSPB8, AOC3, KCNS2, IRAG1, PLA2G4A, MYLK, TNXB, TMEM47, ADAM33, RAMP2, SFRP1,
JPH2, RERG, EDIL3, KLF9, MSRB3, MGP, TMOD1, CPE, AQP1, LMOD1, SCARA5, MFAP5, ENTREP1, TPM2, PLAC9, SPEG, DPT, SMOC2, DNAJC18, NTRK3, ACTG2, SPARCL1, CTSK, PLPP3, PHYHIP,
DSTN, SOCS3, CCN5, RP11-309L24.6, CLEC3B, RAMP3, DAB1, SOD3, CYP4X1, CCN3, TENT5B, SGCE, ADAMTS1, TMEM35A, SLMAP, KLF11, DES, ANKRD29, SERTAD1, AC003682.17, PI16, MYLKP1, GDF3, MAOB, RPE65,
RAB9B, PTGS2, CHSY1, MXRA8, HSPB3, HOXC12, ACTA2, FXYD1, ATF3, CRTAP, GADD45B, IL33, PNCK, NPAS4, CAP2, TPPP3, AC092718.1, CXCL14, TRIB1, CSRP1, SCN3B, SLC26A10P, PRKAA2, IGFBP6, ANGPTL5,
LMX1A, CPED1, PODN, CCL8, DNAJB5, GASK1A, ITIH5, APCDD1, NRN1, C1QTNF1, CFL2, FHL1, FHL5, PPP1R12B, RAPGEF4, CSDC2, NXPH3, RND3, NTN1, HPSE2, GSTM5, C1QTNF7, PDGFC, THBS4, EMP1,
TGFB3, CSRNP1, BCL2L2, LRRC70, NR4A1, FAM180B, DBNDD2, DLC1, ACKR4, TSPAN7, SCARA3, PDZRN3, PARM1, TRPC4, PLCXD3, ITGA7, RCAN1, TCEAL1, PDE1A, PPP1R14A, DTNA, GPC3, ITGA8, XG, CYBRD1,
MT1M, ADCY5, KITLG, PTGIS, GSN, MMP28, KCNMB1, FILIP1, PI15, ALDH1A2, TMEM252, GDF10, SBSPON, HSPB7, TCEAL4, ADGRL3, RXRG, DCN, FZD7, PDZRN4, SLIT3, TAMALIN, INMT, RBM24, ANGPTL2,
NPTN, NFIL3, HMGB3P10, GAS6, PALLD, SNCAIP, LEFTY2, APOD, TPM1, HRCT1, KANK2, C1QTNF2, C11orf96, ROBO3, PCDHB4, PALM, HERC2P9, PLA1A, PCOLCE2, MYH11, NMNAT2, CHRDL1, DMRT3, FERMT2, HIGD1AP11,
TNMD, SGCA, SH3BGR, CASKIN2, LGALS3, SGCD, SGK1, CSGALNACT1, PDGFRL, ANO1, HAPLN2, RP11-136C24.3, FOXC1, NDN, RBPMS, PLA2G5, HBEGF, RRAD, GNAL, EBF2, GAS1, PGM5, GPR17, PLCB4, HSPB2,
TRIM54, HTR2A, SYNDIG1, MXRA7, FBLN7, RPL9P31, SYNPO2, SCN4B, SOX7, PMP22, NTS, TCEAL3, ACKR1, FBLN2, OSBPL1A, PTCHD3, SELENOW, HEY2, AGTR1, AC013461.1, ABCA10, SCUBE3, HSPB2-C11orf52, PALMD, LGALSL,
TCEAL7, DPYSL3, SMIM10, FHL2, COPZ2, TNNI3K, ITGB4, MAMDC2, ZSCAN4, PDE5A, RP11-145O15.2, GSTA3, HOXC10, BDH2, BAG2, MEDAG, LAPTM4A, RP11-169D4.3, IER3, SBDS, ADGRA2, IGSF10, EFEMP2, OLFML3, VIT

Transcription factor: KLF4 (KLF transcription factor 4)
